Gene list: oropharyngeal
Species: Homo sapiens
Database: Harmonizome dataset GeneRIF Biological Term Annotations
Set type: biological term
Association: gene-biological term associations from literature-supported statements describing functions of genes
Measurement: association by literature curation

Genes (40):
- PMAIP1 (phorbol-12-myristate-13-acetate-induced protein 1)
- CDK4 (cyclin dependent kinase 4)
- EID1 (EP300 interacting inhibitor of differentiation 1)
- LOX (lysyl oxidase)
- ERBB2 (erb-b2 receptor tyrosine kinase 2)
- TP53 (tumor protein p53)
- EGFR (epidermal growth factor receptor)
- MCL1 (MCL1 apoptosis regulator, BCL2 family member)
- RAP1GAP (RAP1 GTPase activating protein)
- UBE3A (ubiquitin protein ligase E3A)
- NFKB1 (nuclear factor kappa B subunit 1)
- CDKN2A (cyclin dependent kinase inhibitor 2A)
- CD274 (CD274 molecule)
- TP73 (tumor protein p73)
- AKT1 (AKT serine/threonine kinase 1)
- MMP19 (matrix metallopeptidase 19)
- GSTP1 (glutathione S-transferase pi 1)
- PDCD1 (programmed cell death 1)
- RB1 (RB transcriptional corepressor 1)
- LRP5 (LDL receptor related protein 5)
- FAS (Fas cell surface death receptor)
- HIF1A (hypoxia inducible factor 1 subunit alpha)
- CCR7 (C-C motif chemokine receptor 7)
- FASLG (Fas ligand)
- MDM4 (MDM4 regulator of p53)
- NAT2 (N-acetyltransferase 2)
- CCND1 (cyclin D1)
- LRIG1 (leucine rich repeats and immunoglobulin like domains 1)
- PTEN (phosphatase and tensin homolog)
- CDH2 (cadherin 2)
- COL7A1 (collagen type VII alpha 1 chain)
- NDRG1 (N-myc downstream regulated 1)
- CDH1 (cadherin 1)
- DSP (desmoplakin)
- MET (MET proto-oncogene, receptor tyrosine kinase)
- STAT1 (signal transducer and activator of transcription 1)
- GNAS (GNAS complex locus)
- SLPI (secretory leukocyte peptidase inhibitor)
- CSMD1 (CUB and Sushi multiple domains 1)
- VEGFA (vascular endothelial growth factor A)
